# DPRX (divergent-paired related homeobox)

Organism: Homo sapiens
Source: ChEA3 tissue library, endocrine glands
Content: genes co-expressed with the factor in samples of this tissue

Co-expressed genes (300):
FKBP4P2 CASP3P1 YBX1P9 RP11-1267H10.3 EEF1DP8 RP11-356O24.1 RP11-347H15.1 AC019185.2 RP11-316M21.9 SLC25A51P2 GEMIN2P2 RP13-238N7.2 EI24P4 RP11-666A1.4 KB-1125A3.10 H2AZP5 OSBPL9P3 RP11-1324A7.2 SAGE2P OR14C36 AC108039.3 RP11-54O7.10 AC007064.25 CTBP2P3 KRTAP5-14P
OR8I2 RP6-186E3.1 RP11-136G2.1 UGT2B29P NMNAT1P2 RP11-449I17.9 AC009237.4 CTD-2579N5.4 KRTAP25-1 LYZL6 AC007064.22 RP11-121C1.1 OR4N5 RNF138P2 RP11-419M24.2 OR5H1 FAM231C OR5D2P RP11-775A1.2 C2orf69P4 RP1-90J4.3 OR2T29 RP11-639F1.1 TRIM49C AC125238.3
OR52J2P RPL31P56 KRTAP24-1 RP11-812E19.10 OR7C2 RP5-1193P9.2 GAGE12B RP11-707M1.9 CTBP2P1 OR5J7P OR8H3 RP3-365I19.2 MAGEB5 RP11-386D6.3 OR4A1P CTC-457E21.4 OR5AQ1P S100A7P3 OR4A41P RP11-712C7.2 TAS2R16 RP11-521P1.1 TRIM53CP RP1-169I5.4 OR6K2
SCGB1D1 UBE2V1P11 OR6P1 RP11-169I9.2 OR5M6P NDUFS5P2 POLR3KP1 RP11-257I8.1 RP11-232L2.1 TMIGD1 OR4S2 MTCO3P27 RP11-703I16.2 RP11-111A24.1 RP11-38O14.6 RP11-440L16.1 OR2AS1P SMCO4P1 OR6N2 RP11-438F14.10 OR5H7P KRTAP9-9 RP11-158C21.3 OR10G3 MRM3P1
RP11-649E7.8 LCN9 OR5D13 OR2V2 CCNJP1 DUX4L47 DUX4L45 OR1S1 AC011998.4 RP11-268I9.4 RP11-419N10.5 TSPY13P OR5M5P RP11-91I11.1 RP11-457D20.1 RP11-56P9.6 OR6N1 XXBAC-BPG299F13.16 AC002486.2 ZNF519P4 GS1-594A7.5 OR4X2 RP11-103C3.2 SMIM11P1 DEFB115
RP1-151B14.9 XKRYP7 MTND4LP19 NDUFB1P1 RP11-302F12.4 RP11-40H19.1 NANOGP9 SCGB1D5P KRTAP6-2 COX17P1 NDUFA5P12 AC004062.2 OR4C12 CST8 BPIFB6 RP5-1025A1.2 RP11-510N19.3 RP11-1113C11.2 RP11-738O11.12 CTD-2356P16.6 PARP1P2 AF277315.19 RP11-66B24.3 DNM1P30 RP11-589M2.1
BOLA3P1 UBL5P1 RPL17P46 CTC-431G16.3 GU182351.10 RP11-324J13.3 RPL37P4 RP11-175E9.2 UBE2V1P8 CXorf66 BCRP5 RP11-573G6.2 RP11-101P17.14 OR4D11 AC073135.7 SEPTIN14P13 SEPTIN14P3 SEPT14P9 RP11-344N17.15 AC092170.1 KB-1410C5.4 RP11-160C18.5 RP11-126M14.1 RP11-44I10.5 FUNDC2P3
AC012493.1 ARAFP1 AC092570.1 MTRNR2L9 OR11G2 HMGN2P39 RP11-555K2.1 RPL34P3 AC016727.3 OR7E155P BMS1P19 ATP5F1EP1 KRTAP5-6 SRIP2 FTLP19 RP11-585K6.2 RP11-160N1.11 RP11-344N17.9 SIGLEC27P RP11-138A23.1 AC108032.1 TPMTP3 RP11-321E2.10 MTND6P25 RP11-576N17.6
AC005255.6 RP11-275O4.4 COX6B1P2 LSP1P1 MRPS21P2 RP11-478L17.1 SNRPGP7 IGLV3-7 RP11-3M1.3 AP000275.64 RP11-248E9.1 NDUFB4P4 RP11-630H24.4 RP11-88H1.1 TPMTP4 AC018880.2 CFTRP1 RP13-483F6.2 RPSAP68 RP11-573C10.1 CTD-2298J14.1 WBP1LP3 UBE2Q2P9 WI2-2373I1.1 XXBAC-B33L19.10
SNURFL CTC-339O9.2 RP11-359B20.5 RP11-618K16.4 AC016694.2 PRYP1 RP11-510N19.2 RP11-336A10.7 UGT2A2 RP11-307N16.7 AC114973.1 AE000659.41 LL22NC03-23C6.15 MAGEA9 RP1-90J20.10 RP11-471J7.1 RP5-1077B9.5 TOMM22P2 COX6CP6 OR7E149P CTC-369M3.1 AC092013.1 OR52J1P SNX3P1X MKNK2P1
CYCSP20 NIFKP7 XXBAC-BPG16N22.5 RP11-495P10.4 RP11-474O21.2 RP11-321E2.6 RPS12P15 RP11-158I3.1 VN1R79P RARRES2P8 RP11-363E6.1 RP11-589B3.7 C1DP3 AC074033.1 OR1D5 RP11-81H14.4 AC087392.1 OFD1P1Y ATG4AP1 SAPCD2P2 GNAI2P1 RPL35AP CSF2RBP1 AP000362.1 CTD-2206N4.1
CTD-2309H9.4 OFD1P18Y RP11-593P24.4 RP11-5C23.4 AC151960.1 RP11-657G5.2 SUMO2P4 AC004920.2 RP11-341A22.1 RP11-332E4.1 RP11-802H3.1 RP1-298M8.1 YWHAEP4 OR52Z1 ACTR3BP6 SPRR4 DPH3P2 GLUD1P5 RP11-432M8.11 SURF6P1 IGLJ4 AC024361.1 RP11-213N20.1 RP11-753E22.3 OFD1P3Y
